microRNA set: PTPRJ
Species: Homo sapiens
Database: miEAA, miRTarBase mature

microRNAs (63):
- hsa-miR-548c-3p
- hsa-miR-7106-3p
- hsa-miR-28-5p
- hsa-miR-124-3p
- hsa-miR-449a
- hsa-miR-6510-5p
- hsa-miR-328-3p
- hsa-miR-6516-3p
- hsa-miR-936
- hsa-miR-299-3p
- hsa-miR-2278
- hsa-miR-4296
- hsa-miR-15b-5p
- hsa-miR-195-5p
- hsa-miR-6768-5p
- hsa-miR-1303
- hsa-miR-31-5p
- hsa-miR-190a-3p
- hsa-miR-155-5p
- hsa-miR-27b-5p
- hsa-miR-597-5p
- hsa-miR-190b-5p
- hsa-miR-3158-3p
- hsa-miR-92a-3p
- hsa-miR-708-5p
- hsa-miR-6501-3p
- hsa-miR-4265
- hsa-miR-34a-5p
- hsa-miR-335-5p
- hsa-miR-548au-3p
- hsa-miR-4789-5p
- hsa-miR-122b-5p
- hsa-miR-505-3p
- hsa-miR-376a-2-5p
- hsa-miR-27a-5p
- hsa-miR-205-5p
- hsa-miR-92b-3p
- hsa-miR-4280
- hsa-miR-4322
- hsa-miR-449b-5p
- hsa-miR-32-5p
- hsa-miR-1277-5p
- hsa-miR-6721-5p
- hsa-miR-627-3p
- hsa-miR-3688-5p
- hsa-miR-5007-5p
- hsa-miR-16-5p
- hsa-miR-142-3p
- hsa-miR-5011-5p
- hsa-miR-3149
- hsa-miR-376a-5p
- hsa-miR-15a-5p
- hsa-miR-4266
- hsa-miR-3139
- hsa-miR-592
- hsa-miR-891a-3p
- hsa-miR-4672
- hsa-miR-511-3p
- hsa-miR-6836-5p
- hsa-miR-34c-5p
- hsa-miR-190a-5p
- hsa-miR-26b-5p
- hsa-miR-6132
